# Smurf1 (SMAD specific E3 ubiquitin protein ligase 1)

Organism: Mus musculus
Source: TFLink, small- and large-scale evidence

Targets (1):
Smad6
